Organism: Mus musculus
Source: miEAA, miRWalk GO mature

microRNAs (1):
mmu-miR-3960

microRNA set: GO0021569 rhombomere 3 development
